MAP3K6 (mitogen-activated protein kinase kinase kinase 6)
Homo sapiens, KEA3, PhosD.All library

Content: substrates predicted by PhosD

Predicted substrates (56):
- AKT1 (AKT serine/threonine kinase 1)
- ATM (ATM serine/threonine kinase)
- BMPR2 (bone morphogenetic protein receptor type 2)
- CAMKK2 (calcium/calmodulin dependent protein kinase kinase 2)
- CSNK2A1 (casein kinase 2 alpha 1)
- CSNK2A2 (casein kinase 2 alpha 2)
- DYRK1B (dual specificity tyrosine phosphorylation regulated kinase 1B)
- EEF2K (eukaryotic elongation factor 2 kinase)
- EGFR (epidermal growth factor receptor)
- IKBKB (inhibitor of nuclear factor kappa B kinase subunit beta)
- IRAK1 (interleukin 1 receptor associated kinase 1)
- LIMK1 (LIM domain kinase 1)
- MAP2K1 (mitogen-activated protein kinase kinase 1)
- MAP2K3 (mitogen-activated protein kinase kinase 3)
- MAP2K4 (mitogen-activated protein kinase kinase 4)
- MAP2K6 (mitogen-activated protein kinase kinase 6)
- MAP2K7 (mitogen-activated protein kinase kinase 7)
- MAP3K1 (mitogen-activated protein kinase kinase kinase 1)
- MAP3K10 (mitogen-activated protein kinase kinase kinase 10)
- MAP3K2 (mitogen-activated protein kinase kinase kinase 2)
- MAP3K4 (mitogen-activated protein kinase kinase kinase 4)
- MAP3K5 (mitogen-activated protein kinase kinase kinase 5)
- MAP3K6 (mitogen-activated protein kinase kinase kinase 6)
- MAP3K7 (mitogen-activated protein kinase kinase kinase 7)
- MAPK1 (mitogen-activated protein kinase 1)
- MAPK11 (mitogen-activated protein kinase 11)
- MAPK14 (mitogen-activated protein kinase 14)
- MAPK3 (mitogen-activated protein kinase 3)
- MAPK8 (mitogen-activated protein kinase 8)
- MAPK9 (mitogen-activated protein kinase 9)
- MAPKAPK2 (MAPK activated protein kinase 2)
- MAPKAPK3 (MAPK activated protein kinase 3)
- MAPKAPK5 (MAPK activated protein kinase 5)
- MKNK1 (MAPK interacting serine/threonine kinase 1)
- MKNK2 (MAPK interacting serine/threonine kinase 2)
- MTOR (mechanistic target of rapamycin kinase)
- PAK6 (p21 (RAC1) activated kinase 6)
- PDPK1 (3-phosphoinositide dependent protein kinase 1)
- PHC2 (polyhomeotic homolog 2)
- PKMYT1 (protein kinase, membrane associated tyrosine/threonine 1)
- PKN1 (protein kinase N1)
- PRKAA2 (protein kinase AMP-activated catalytic subunit alpha 2)
- PRKD1 (protein kinase D1)
- PRKDC (protein kinase, DNA-activated, catalytic subunit)
- RAF1 (Raf-1 proto-oncogene, serine/threonine kinase)
- RET (ret proto-oncogene)
- RPS6KA3 (ribosomal protein S6 kinase A3)
- RPS6KA4 (ribosomal protein S6 kinase A4)
- RPS6KA5 (ribosomal protein S6 kinase A5)
- RPS6KB1 (ribosomal protein S6 kinase B1)
- SRPK1 (SRSF protein kinase 1)
- STK39 (serine/threonine kinase 39)
- TFCP2 (transcription factor CP2)
- TGFBR1 (transforming growth factor beta receptor 1)
- TP73 (tumor protein p73)
- VRK2 (VRK serine/threonine kinase 2)
